starch binding
Gallus gallus, Gene Ontology annotations

Binding to starch.

Identifier: GO:2001070
Parent terms: is a polysaccharide binding
Aspect: molecular function
Evidence codes: IEA electronic annotation

Genes annotated directly (3):
- EPM2A (epilepsy, progressive myoclonus type 2A, Lafora disease (laforin)): enables, IEA
- GPCPD1 (glycerophosphocholine phosphodiesterase 1): enables, IEA
- STBD1 (starch binding domain 1): enables, IEA
